Phenotype: gonadotrophin-releasing hormone neuronal migration to the hypothalamus
Species: Danio rerio
Database: ZFIN single-gene phenotypes, by affected structure or process
Description: The directional movement of a gonadotrophin-releasing hormone producing neuron from the nasal placode to the hypothalamus.
Identifier: GO:0021828
Synonyms: gonadotropin-releasing hormone neuronal migration to the hypothalamus
Parent terms: is a neuron migration; is a hypothalamic tangential migration using cell-axon interactions; part of hypothalamus gonadotrophin-releasing hormone neuron development
Aspect: biological process

Genes whose perturbation gives this phenotype (3):
- lgr4 (leucine rich repeat containing G protein-coupled receptor 4): (disrupted) zf103Tg + CRISPR1-lgr4 + CRISPR2-lgr4 ZDB-PUB-200606-4
- igsf10 (immunoglobulin superfamily, member 10): (decreased occurrence) zf103Tg + MO2-igsf10 ZDB-PUB-160504-9; (decreased occurrence) zf103Tg + MO1-igsf10 ZDB-PUB-160504-9
- cars2 (cysteinyl-tRNA synthetase 2, mitochondrial): (disrupted) AB + MO1-cars2 ZDB-PUB-170214-134
